Organism: Candida tropicalis MYA-3404
Source: Gene Ontology annotations
Aspect: molecular function
Evidence codes: IEA electronic annotation

Genes annotated directly (1):
- CTRG_02493: enables, IEA

Further genes annotated to more specific terms (2):
TOP1, TOP2

GO term: DNA topoisomerase activity
Catalysis of the transient cleavage and passage of individual DNA strands or double helices through one another, resulting a topological transformation in double-stranded DNA.
Identifier: GO:0003916
Parent terms: is a nucleic acid conformation isomerase activity; is a catalytic activity, acting on DNA
Child terms with annotated genes: DNA topoisomerase type I (single strand cut, ATP-independent) activity (2); DNA topoisomerase type II (double strand cut, ATP-hydrolyzing) activity (2)
